Disease: macrothrombocytopenia, isolated, 1, autosomal dominant
Species: Homo sapiens
Database: GenCC gene-disease validity submissions
Identifier: MONDO:0800047

Genes (1):
- TUBB1 (tubulin beta 1 class VI): definitive (autosomal dominant, ClinGen) PMID:10942379 PMID:11369202; moderate (autosomal dominant, Illumina) PMID:11369202 PMID:18849486; strong (autosomal dominant, Labcorp Genetics (formerly Invitae)) PMID:11369202 PMID:18849486; strong (autosomal dominant, PanelApp Australia) PMID:18849486 PMID:29333906
